negative regulation of peptidyl-serine dephosphorylation
Homo sapiens, miEAA, miRPathDB GO Biological process mature

microRNAs (1):
- hsa-miR-4445-5p
